Organism: Xenopus tropicalis
Source: Alliance of Genome Resources disease annotations
Evidence codes: IEA electronic annotation

Associated genes (1):
- ikzf2 (IKAROS family zinc finger 2): implicated via orthology, IEA based on IKZF2 (Hsa)

Disease: ICHAD syndrome
An immune system disease characterized by onset of immunodysregulation, craniofacial anomalies, hearing impairment, athelia, and developmental delay soon after birth or in early infancy that has material basis in heterozygous gain-of-function mutation in the IKZF2 gene on chromosome 2q34. Affected individuals have recurrent, mainly respiratory, infections and may have autoimmune features.
Identifier: DOID:0070796
Synonyms: ICHAD; immunodysregulation, craniofacial anomalies, hearing impairment, athelia, and developmental delay
Parent terms: is a autosomal dominant disease; is a immune system disease; is a Amastia; is a Hearing Loss; is a Developmental Disabilities; is a Craniofacial Abnormalities
